Organism: Mus musculus
Source: TFLink, small- and large-scale evidence (part 1 of 3)

Targets (8776):
Zfp251, Gopc, Spns1, Aaas, Pdk2, Ddx46, Slc25a32, Cox11, Mfhas1, Zfp617, Slc12a4, Pcbp3, Smim7, Zcchc3, Ddit4, Srsf9, Zscan2, Rims1, Oxr1, Epc1, Rfng, Rcn2, Agpat1, Hspa1a, Pdcl3,
Actb, Fstl3, Tcap, Sgk1, Armh4, Gosr2, Qtrt2, Ppp2r5e, Ndufa1, Ifnar1, Eed, Dnajb14, Sbf2, Chkb, Slc25a16, Srfbp1, Clcn2, Cacfd1, Tes, Gys1, Lig3, Cct8, Plaat5, Tbc1d22b, Nfkb2,
B3glct, Smad9, Sod1, Rnf135, Zcchc8, Ptprs, Rnft2, Alg12, Spag7, Fbxw7, Nhlrc3, Chchd3, Myo3b, Upp2, Fads3, Coro1a, Kif20b, Arl4c, Rnf121, Nsd2, Tmem141, Rab10, Cdyl2, Tmem260, Rapgef2,
Pth1r, Il17ra, Slc4a2, Alg13, Atp5mg, Dennd1a, Cpsf4l, Mideas, Atr, Rnf208, Tex261, Ska2, Stoml1, Aco2, Gm20715, Rtbdn, Zfp169, Wdr5b, Ier2, Akap11, Mki67, Azin1, Ypel3, Ctbs, Kansl2,
Snx3, Gnl3l, Wdr81, Sf3a2, Lztfl1, Qrsl1, Dcbld2, Aak1, Caml, Usf2, Zfp746, Nenf, Clcc1, Park7, Eprs1, Map4k4, Ptch1, Ripor1, Plpbp, Dnttip2, Cep76, Spop, Cab39l, Slc22a16, Kif13a,
Pierce2, Prorsd1, Sipa1l3, Klf4, Lamc2, Ndel1, Ubb, F3, Cux1, Mtnap1, Exd1, Itpripl2, Myh14, Rab12, Psmg1, Rbbp6, Ppig, Spats1, Pard3, Rdh11, Atp2a2, Ccnd2, Tnip1, Fam227b, Ccdc25,
Prkrip1, Slc6a20a, Flcn, Map1lc3b, Rnaseh2b, Plekhg3, Selenof, Tsen15, Wnt10b, Ldb1, Fau, Rnf40, Prrc1, Map4k2, Pdk1, Recql5, Wdr45b, Gramd4, Ten1, Arfip1, Dot1l, Pigc, Cd24a, Zbtb33, Lfng,
Plod3, Pacrgl, Depdc7, Mrpl10, Pitpna, Kctd19, Prmt7, Tigd3, Tnfrsf9, Ubqln4, Vrtn, Mpv17, Cyfip1, Mroh6, Slc22a23, Spry4, Kpna7, Pomgnt2, Uck1, Tzmp1, Zfp235, Sidt2, Kcnj12, Nop9, Fam227a,
Spag1, Pef1, Ercc2, Hipk1, Mms22l, Spsb3, Crip2, Scap, Gstp2, Cerk, Pcyox1, Tomm20, Tnfrsf10b, Tbc1d10c, Nucb1, Agap3, Mgat4a, Rbsn, Kras, Aloxe3, Sdf4, Eif3f, Slc25a12, Paip1, Ulk3,
Lrrc8b, Slc39a6, Efcab9, Prmt6, Mrpl41, Irf7, Dazap1, Wnt5b, Pde4b, Emsy, Cdk5rap3, Derl3, Smg5, Ctnnb1, Atl1, Bpifb2, Cmtr2, Crtap, Rrp9, Ube2b, Zfp62, Gm7008, Ift54, Hsf2bp, Itgb3bp,
Flywch1, Cenpl, Mtmr14, Hspa2, Ttll5, Lbhd1, Cluh, Vps16, Celf2, Ggta1, Cfap410, H2ac18, Camta1, Dpp4, Nipal3, Commd1b, Dzip1, Ptpn14, Map3k1, Prox1, Traf4, Txnl1, Hsp90ab1, Mrpl30, Nsmce2,
Lap3, Kcnb1, Smarcd3, Taok1, Ascc2, Dennd6b, Golga5, Msc, Primpol, Fam98c, Hps5, Ctbp2, Nipa2, Pnp, Bola1, Polr1b, Mre11a, Alg11, Adcy9, Rffl, Rassf1, Zmym5, Lgals3, Dydc1, Nyap1,
Npepps, Preb, Aimp2, Armc10, Umad1, Hemk1, Ptpn2, Fsip1, Bmpr1a, Timmdc1, Tatdn3, Rbbp4, Xpo6, Alkbh3, Manbal, Tnpo3, Nes, Rps6ka5, Cox19, Ttll10, Metap2, Cdk19, Hnrnpll, Mkln1, Zfp784,
Srl, Plekhb2, Fam161b, Camk1d, Cox10, Hsph1, Rbm4b, Glra1, Calcoco1, Anks3, Adprhl1, Mettl1, Bckdha, Efna4, Zfp267, Brd3, Snx14, Hnrnpul2, Usp25, Zfp180, B9d1, Ccdc102a, Cnot10, Celf5, Gm973,
Crlf3, Mblac1, Ap1s1, Zbtb10, Pqbp1, Tnrc6b, Actr1a, Psd4, Ndufa13, Ttc21b, Lhx4, Tmc5, Zswim9, Inf2, Slc13a3, Abcf2, Cnih4, Thoc3, Mon1b, Tmem230, Chd4, Zfp119a, R3hdm1, Prpsap1, Kcmf1,
Akap8l, Zfp367, Rps29, Nrxn2, Nrbf2, Sapcd2, Pcgf1, Ecsit, Prmt3, Exoc6, Pcdhgc3, Fancd2, Cyb561, Ddb1, Tmem132e, Gm5444, Syt5, Ndufs1, Wdr4, Trmt6, Prps1l3, Ncaph, Agpat4, Vars1, Ahnak,
Tns3, Trim47, Nmrk1, Psma6, Cimip2a, Pfkfb4, Ercc3, Rpl36, Tssk6, Asnsd1, Zfp84, Rusc1, Zfp598, Cdc26, Nf1, Slmap, Gin1, Adarb1, Sec13, Zc3hav1, Thap1, Sdhaf2, Mfsd6l, Mtmr4, Unc13d,
Trim27, Acadsb, Rsph1, Cry1, Dcp1a, P2rx2, Purb, Ncapg, Hdac5, Ciao3, Ptges3l, Serpinh1, Axin2, Rheb, Tprkb, Polr1d, Mrps18a, Caprin1, Gjb4, Amer3, Id1, Tex19.1, Zbed3, Synj2bp, Midn,
Ccnl1, Ddx51, Isca2, Zscan26, Tpm3, Adrb1, Borcs5, Fntb, Pex16, Fgfr2, Nol9, Kctd6, Ctdsp2, Vps37a, Cd2bp2, Marf1, Eef2kmt, Phka2, Wdr43, Noc2l, Fdxacb1, Mapkbp1, Ccdc34, Prss42, Polr3e,
Megf8, Myh10, Ndufb4, Eml6, Kmt2d, Zfp768, Fads1, Vamp3, Zfand5, Slc25a25, Zfp141, Sema3f, Timm21, Zfp36, Rnf166, Yrdc, Gm11168, Aftph, Mtf2, Klhl2, Flvcr1, Acyp1, Poldip3, Pycr2, Cdadc1,
Sf3b4, Ewsr1, Nsun2, Gm20708, Golgb1, Bnip2, Wdr26, Whamm, Adck2, Ntmt1, Pdcd2l, Ifrd1, Alkbh4, Lmnb1, Atic, Irf2bpl, Ywhag, Fyttd1, Leng8, Mrps18b, Cdkn3, Oxnad1, Vps26a, Glrx5, Hsd17b8,
Tgfbrap1, Zbtb3, Heca, Tnk1, Rasl10b, Crkl, Acadm, Syt12, Rad23a, Ttc33, Krit1, Clec12a, Vma22, Irak3, Hyal3, Gemin7, Rcl1, Cpsf3, H1f5, Polr2i, Abcb10, Pfkfb2, Cdk5rap1, Itprip, Lrig2,
Pnpla6, Saal1, Mreg, Abcb9, Arhgap45, Aff1, Plxnb2, Epha2, Calu, Sec24b, Gm15217, Cyp4f13, Slc38a10, Cpsf4, 4833439L19Rik, Klf8, Get1, Foxn3, Nqo2, Timm8b, Nppb, Fbxo32, Pde7a, Pygo1, Fank1,
Ankhd1, Dnajc21, Rrp12, Tpt1, Ttc9c, Cdk2ap1, Map10, Ca9, Rnaseh1, Dnali1, Dynll2, Hykk, Tmem40, Abhd2, Nek9, Entrep2, Txnl4b, Grhl2, Vegfa, Tada3, Dut, Sbds, Ak2, Fam222a, Rpa3,
Arel1, Pdhb, Fam32a, Mturn, Tedc1, Wars2, Dok2, Fam241a, Shisa4, Banp, Rexo1, Emd, Emc8, Polr3gl, S100a11, Shroom3, Herc4, Optn, Nek8, Zfp959, Ppp2r3d, Arid4a, Pmepa1, Map2k7, Slc12a5,
Ephb6, Sccpdh, Ubr1, Ivd, Scamp4, Gcsh, Gdpgp1, Anks1b, Top1mt, T, Gramd1b, Zmat2, Gm10719, Zfp553, Scamp2, Gcnt2, Commd8, Cenpu, Rps6kc1, Wtip, Ngef, Lypla1, Gm9776, BC025920, Tpgs2,
Psme1, Runx1t1, Nif3l1, Tmem186, Skil, Ubald2, Mroh8, Tsg101, Strn3, Gcdh, Ap5s1, Zup1, Gstp1, Pgghg, Dimt1, Gpc3, Naglu, Map3k11, Ppp2r1b, Foxm1, Slc1a4, Alas1, Ccdc134, Sec23b, Ebag9,
Txnrd1, Adam11, Grid2ip, Sgms2, Jade1, Fam219a, Adam33, Gm21992, Fndc11, Ppp1r16a, Med6, Pla2g4f, Ift27, Arv1, Atf1, Mnd1, Exosc5, Man1a, Aamdc, Itsn2, Fbxw2, Stk16, Trmt1l, Snx5, Rp2,
Zfp850, Zfp397, Ptpn13, Pik3c2a, Farsa, Xkr8, Otud6b, Sf3a3, Tspan9, Sh3tc1, Tcf12, Aimp1, Rab24, Slc4a7, Bub1, Nmt2, Hspa14, Svop, Gtf2h2, Med22, Atp6v0a4, Usp40, Cnpy4, Mid1ip1, Ncoa7,
Tbrg1, Rae1, Fam89a, Grb2, G6pc3, Pet100, Cacna1g, Cox5b, Bicd1, Tmem106a, Smad4, Hoxa5, Idnk, Ppargc1a, Homer3, Ebf4, Poc5, Orc5, Vangl1, Anp32b, Abl1, Stx3, Cln8, Pkp3, Nfyb,
Fhl4, Tmem198b, Cnr1, Psmd8, Gapdhs, Zfp574, Khnyn, Syne3, Crebrf, Spring1, Agpat3, Hint2, Gpr39, Optc, Aldh5a1, Acot8, Tomm40l, Dhrs3, Stard3nl, Elf3, Susd3, Lmo7, Klhdc2, Rnf185, Osbpl1a,
Zfp263, Hdgfl3, Tent4b, Kiaa1522, Arsa, Ifrd2, Lmf2, Rfc3, Ugdh, Zfp422, Tbce, Abcb6, Klhl32, Zfp213, Adamts9, Mpz, Kank3, Aldh6a1, Arnt2, Ppa1, Gm3625, Hsd17b12, Armh1, Chd9, Mblac2,
Zbtb20, Araf, H2ac12, Gm21981, Mfn1, Gpatch2, Zcchc7, Eri1, Cul3, Slc66a2, Mtpn, Gmppb, Elapor1, Mims1, Kcnn1, Nxpe3, Jun, Samd8, Nrros, Mprip, Morc3, Ap1ar, Pabir1, Snrpc, Fanca,
Pygo2, Qars1, Sox14, Pomp, Psmc3ip, Dna2, Klhdc1, Galnt13, Ext1, Nek4, Mapk1ip1l, Bcas1, Mff, Tpr, Ormdl1, Pagr1b, Ppard, Gle1, C1qtnf1, Nmt1, Irf8, Tcte2, Flii, Snx12, Ndufaf5,
Dact2, Ak6, Naa16, Ufd1, Chd1, Ctnnd2, Ddx59, Rpl23, Dock7, Lmx1a, Oit3, Bms1, Tti2, Nap1l4, Loxl3, Hoxc10, Eri2, Dnaja3, Arhgap27, Ubxn10, Pusl1, Niban2, Dmap1, Csrp1, Rapgefl1,
Satb1, Pag1, Ankef1, Mindy2, Mtmr2, Galnt3, Zfp715, Rer1, Slc49a4, Sap30bp, Stt3a, Krtcap2, Tmem54, Tmx1, Actr1b, Ypel5, Txn2, Stx8, Mlx, Efr3a, Shtn1, Lgr4, Zswim6, Cand1, Rnf168,
Utp25, Rmdn1, Zfp69, Samhd1, Rps14, Serinc5, Itpr3, Dhx34, Vamp8, Rc3h1, Heatr6, Surf1, Garre1, Vti1a, Tuba4a, Foxf1, Mrpl18, Mrps31, Camk2n1, Hdgf, Ift81, Fam78a, Camk2d, Casp6, Fbxw9,
Stard6, Fbxo22, Lima1, Sco1, Fnbp4, Tbl1xr1, Rsf1, Kif24, Rsad1, Sh3bp1, Ywhaz, Rpusd4, Rras, Nom1, Kat8, Dock8, Abhd12, Rspry1, Gnai3, Fam98b, Cd2ap, Nucks1, Cfdp1, Cbfb, Haus4,
Thumpd1, Csf2, Borcs8, Gm37240, Parp3, Arhgef11, Dmtn, Scnn1b, Eif3a, Mt1, Msantd2, E130116L18Rik, Znhit3, Klhl11, Nckipsd, Prdx1, Ggt7, Slc25a20, Shank1, Dctn1, Acsl1, Wnk4, Taf1, Mapk8ip2, Mrpl54,
S100a4, Tor2a, Ndufs6, Slx4ip, Dtl, Fancl, Mgat1, Spata2l, Ccdc138, Zfp759, Micos13, Meig1, H2ac22, Ly6h, Hemk2, Pum2, Skor1, Tmem164, Nsun6, Mitf, Trio, Hpf1, Rangap1, Cbx5, Gtf3c6,
Lhx2, Hdac6, Cited1, Ezh1, Tsc22d2, Slc16a6, Xpo5, Nupr2, Gde1, Cct2, Dmac1, S1pr2, Psmb9, Ddr1, Ndufb10, Pus3, Fam89b, Ovca2, Tgfa, Polr2d, Isg20l2, Neu1, Samd1, Smim13, Gltp,
Sympk, Hnrnpf, Pnpla7, Hsp90b1, Man2c1, Strip2, Ube3d, Ube3a, Ica1, Tmsb4x, Prpf18, Tasor2, Rps28, Tox3, Cul7, Kif19a, Cdc37, Kif1b, Mc1r, Rapgef3, Irf2bp1, Gm3604, Mrpl46, Lrrc23, Nedd4,
Mrpl20, Zfp280d, Ankrd34a, Sdf2l1, Pds5a, Zfp28, Tex22, Fhl1, Pole, Opa1, Rhbdl1, Eif2b1, Atcay, Eml2, Chdh, Ankrd16, Ficd, Brd2, Mbd6, Amigo3, Nek5, Pitpnb, Srsf2, Stk3, Src,
4930553M12Rik, Ssr4, Nras, Tpm1, Lsm2, Bin1, Dctpp1, Nsmce3, Hspa8, C2cd5, Fancc, Tor1aip2, Crls1, Mfsd8, Prkaca, Klhl29, Gpd2, Pcx, Sergef, Alkbh5, Ccdc86, Txnrd2, Yju2b, Tcf3, Marchf6,
Stambpl1, Fis1, Dbr1, Tcof1, Mto1, Zfp994, Ap2b1, Atxn2, Slbp, Map2k5, Rsph10b, Tmem106c, Gng5, P4ha2, Hs3st3a1, Sdr42e1, Lin52, Gtf2f2, Ddx10, Czib, Med9, Polr3d, Zfp995, Tafa5, Larp7,
Ptpn23, Klf16, Slc38a9, Sfpq, Zfp697, Celf1, Odad4, Rnf141, Brca1, Gtpbp2, Zbtb39, Lpcat1, Rpap1, Mars2, Zfp202, Cdan1, Hars2, Ankrd17, Grk4, Pclaf, Ubxn2b, Swi5, Ermp1, Coro2a, Dcun1d3,
Coq8b, Ppp1r14b, Hsd17b11, Ccny, Snx33, Arap1, Gria3, Tmem132c, Irs2, Ergic2, Saxo2, Mapda, Rabep2, Ube2j2, Kif3a, Tcf19, Hnf1b, Vipr2, Zfp668, Gm6034, Zkscan5, Tecpr2, Gmcl1, Harbi1, Nop10,
Mrps5, Prss48, Rab11fip5, Nfkbia, Nabp1, Ctps2, Mipep, Qser1, Dcph1, Ppp2ca, Myl12a, Pax6, Pradc1, Vps72, Slc25a40, B3gnt7, Dlgap5, Dennd10, Pnpt1, Mcts1, Atp5mk, Sema3b, Lrrc27, Cav1, Ssh1,
Ctbp1, Ccnk, Baz2a, Fnbp1l, Ap2m1, Rin3, Epha4, Crtc2, Itgb7, Fam171b, Mcc, Pisd, Psma1, Cep63, Gga2, Rps27a, Slc1a5, Npdc1, Igf2r, Map2k4, Pum3, Large2, Rfx3, Mrpl27, Cage1,
Tas1r1, R3hdm2, Gatad1, Cdc42, Rsl24d1, Rdh14, Eif2ak1, Lsm4, Pdcd7, Dcp1b, Kiss1r, Ddx50, Gfra4, Pde6d, Tfg, Nelfcd, Mipol1, Wrap53, Wfikkn2, Pate1, Rpl7, Hps3, Slc25a3, Tmem268, Gnpat,
Fxr1, Cstf1, Riox2, Dbt, Scaf4, Mtap, Cdkn2aip, Wdr86, Taf4b, Tor3a, Ndufa5, Scrib, Fdx1, Asb7, Pms2, Ccdc181, Aph1a, Ap1s3, Ecm2, Slc6a8, Agpat2, Psma4, Cyhr1, Ptov1, Dynlrb1,
Senp5, Mpzl3, Ube2h, Tbc1d20, Rad54b, Alad, Surf4, Ptgs2, Vgf, Fbxl14, Lyrm2, Cmss1, Mlh3, Atp1b1, Plcb4, Nol8, Anapc2, Meak7, Nrep, Tmem53, Mrpl42, Gtpbp8, Dapk1, Cx3cl1, Fkbp1a,
Aagab, Ano8, Gpc5, Itsn1, Ppm1b, Bcam, Tsc1, Stard10, Gsdme, Npat, Cep104, Prps2, Batf3, Kdg4, Retreg3, Sptbn4, Cldn7, Gk, Kiaa0100, Tmem229b, Nufip2, Scfd2, Ino80c, Kmt5a, Dbf4,
Trib1, Cct6b, Castor2, Rab31, Atrx, Lamtor5, Noc4l, Tysnd1, Trmt11, Foxi3, Mcm10, Larp4b, Xntrpc, Gfod1, Sart3, Trib3, Ncbp1, Dnaaf19, Tmem33, Topbp1, Styx, Stx4a, Cnksr3, Xrcc4, Adgrl2,
Tmub2, Slc39a9, Usp24, Ranbp1, Timp3, Apmap, Tbc1d1, Pde8a, Usp21, Atxn7l3b, Bnc2, Commd2, Ccno, Zbtb7c, Ncoa4, Igfbp6, Dohh, Osbpl6, Vbp1, Npepl1, Fam169a, Gtsf1, Daglb, Mkks, Polr2f,
S1pr5, Mafb, Kdm5d, Timm23, Tomm7, Mknk2, Hspa4, Il6ra, Zfp110, Tmc6, Zfp27, Llgl1, Hbs1l, Rnf34, Abhd17a, Per3, Zdhhc18, B4gat1, Kif18b, Rec8, Mnx1, Fgfr1op2, Foxn2, Spa17, Relb,
Eef1akmt3, Mtx2, Zfand2a, Coa5, Keap1, Lysmd1, Capn1, Slc38a2, Rnf145, Tal1, Krcc1, Ykt6, Ppp1r13b, Tectb, Ruvbl2, Rbm12b1, Tars2, Hcn3, 4931422A03Rik, Fbxo44, Gemin6, Cfap45, Me1, Golt1b, Usp16,
Gna14, Misp, Zfp282, Polr1g, Tec, Ccdc107, Nr2f6, Setdb2, Tmsb10, Sec11a, Gnl2, H2ac11, Znhit1, Nme6, Ptch2, Grb10, Cox5a, Dnah7a, Efl1, Ss18, Maged1, Nrg4, Mphosph9, Fbxo45, Eef2,
Mbnl3, Zc3h15, Bcorl1, Ahsa1, Atp6v1d, Ints10, Fubp1, Kctd15, Cdc42ep2, Dpf1, Kitl, Mitd1, C2, Cat, Mgat5, Gdf9, Trim2, Tacc3, Rilpl1, Ubiad1, Cul4b, Taf7, Mrpl22, Fam91a1, Mis18bp1,
Slc44a1, Hirip3, 1700010I14Rik, Gnao1, Caskin2, Engase, Tenm4, Adprh, Ppp1r12b, Pkn3, Comt, Tmem35b, Erbin, Eci1, Plcd1, Pex11b, Ggnbp1, Rras2, Ccdc157, Kdm3a, Stk38, Prkn, Cryzl1, Crocc, Mrpl48,
Rragc, Fbxo11, Mrpl2, Xndc1, Uqcrc2, Prkcg, Dnajc2, B4galnt3, Smim29, Dsp, Haus1, Avpi1, Ccdc117, Pptc7, Actn3, Cgn, Mettl6, Kcp, Ppp1ca, Exosc3, Kctd21, Sh3glb2, Rasa1, Ctdnep1, Col13a1,
Klc4, Commd1, Ift70b, Grik4, Ankrd37, Tspan15, Mfap3, Wrnip1, Gspt2, Zfp207, Ina, Gpr137b, Garem1, Bfar, Acbd4, 2310061I04Rik, Atp6v1e1, Prkd2, Myo18a, Myzap, Gm28539, Get4, Cep250, Hopx, Atxn7l3,
Ywhaq, Isyna1, Rnf32, Bmi1, Map3k3, Psen2, Foxj1, Lgalsl, Zfp532, Pan3, Spata20, Pspc1, Nsun3, Vps26b, Prdm16, Atp6v0e, Hdlbp, Dstn, Tubb4b, Bcl3, Ints14, Cdc42ep5, Dicer1, Pcdhga10, Slc75a1,
Maf, Zbtb47, Odr4, Oard1, Gpatch3, Itga2b, Ywhae, Hps1, Prkar2a, Chst12, Prrg3, Ufsp1, Rfk, Cyb5r2, Ggcx, Pick1, Bccip, Gnb1, Ndufb9, Cd151, Fbxo46, Gpatch4, Atp6v1g2, Abhd14a, Snapin,
Rab18, Ripor2, Dhrs13, Tmem161b, Cdc40, Gad1, Itpkc, Nabp2, B3gnt9, Map1lc3a, Kansl3, Ppp4r3a, Farsb, 1110004F10Rik, Kifc5b, Crmp1, Taf13, Peak1, Tmc4, Ppp4c, Fbxl5, Irf6, Rbm38, Mthfsl, Slain1,
Klhdc3, Zfp563, Bloc1s2, Enah, Ncln, Caap1, Mrpl47, Setd6, Ccng2, Ect2, Saraf, Mcm3ap, Pdia3, Atp13a3, Armh3, Zfp229, Cd72, Mef2d, Neurl4, Eva1b, Phospho2, Vwa5b1, Dus2, Bacc1, Cdk11b,
Dpp7, Vezt, Apba3, Asap3, Sigmar1, Chfr, Ccl27a, Homer2, Irgm1, Serpini1, Trhde, Cenps, Stil, Rgp1, Bop1, Ift70a2, Zfp667, Anln, Slc4a4, Rufy1, Casp3, Slc35e1, Dyrk3, Slc33a1, Timp4,
Slc13a2, Mzf1, Junb, Lcorl, Fpgs, Taco1, Tfcp2, Gfod2, A530084C06Rik, Ccdc18, Frs2, Xrcc3, Bmp1, Mcee, Rpp25, Tsacc, Oxct2a, Zfp219, Ghitm, Etv1, Prdm11, Pik3r2, Scarb1, Usp53, Rpl6,
Rsrc1, Adgrb2, Dolpp1, Gpn2, Toe1, Nuak2, Hsf1, Emp3, Fbxo33, Emc4, Fam131a, Slk, Cbx2, Puf60, Spata21, Gm20662, Polr2l, Epas1, Plekhh1, Rxrb, Cdk13, Cebpz, Slc12a7, Llph, Ptrh1,
Arl14, Ypel2, Zfp36l2, Cfap126, Lhx1, Hmox2, Mrps25, Tmtc3, Msln, Ikzf5, Rab3gap2, Rgs14, Sik2, Apc2, Tk2, Nefm, Mrps26, Zyg11b, Guk1, Pvr, 2200002D01Rik, Rcbtb2, Fbxw8, Smc2, G2e3,
Tmem267, Abr, Gpc2, Dennd4b, Spata3, Ssbp2, Abcf1, Dnajb9, Lamtor2, Ccdc159, Drc8, Ap5b1, Vars2, Cdiptos, Hdac10, H2ac4, Meis3, Cripto, Pcyt1b, Ppp1r9a, Stk33, Memo1, Plcb3, Sp3, Irak2,
Tubb2b, Nxnl2, Rprd1a, Tmem39a, Slc5a6, Ankmy1, Prickle4, Coro1c, Map3k7, Hfe, Clip4, Rbis, Thoc2, Zmat3, Kansl1, Nudt17, Pcbp4, Tra2b, Wdtc1, Dnai7, Dgkb, Inca1, Fastkd3, Fam187b, Blmh,
Btaf1, Rpap3, Mynn, Klhl18, Cog5, Gstcd, Endov, Sp2, Smad5, Mrpl19, Pnpo, Sh2b1, Lrrc47, Phactr4, Rnf130, Tmem178, Cdh20, Acot13, Sftpb, Ciapin1, Irx6, Bap1, Stam2, Mrps34, Hint3,
Hycc2, Oscp1, Sf1, Szt2, Fosb, Slc25a10, Spin1, Tdrd7, Ogt, Epb41l2, Mcm8, Gnas, Gorab, Zc3h7a, Mrpl16, Emilin2, Cacybp, Catsperg1, Cspg5, Nt5dc3, Spata2, Extl2, Glmp, Cpt2, Serinc1,
Uxs1, P2rx4, Cdc42bpb, Cpne8, Zfp512b, Spag5, Rhoa, Eif6, Snrnp27, Usp28, Anks1, Gnaq, Rnf5, Il17rb, Mettl28, Arfgap3, Ggact, Rnaset2a, Exog, Eif4e2, Lsp1, Btg1, Slc2a3, H2az2, Nfkbiz,
Glyr1, Uchl5, Gpr108, Wrap73, Klf5, Atraid, Srgap3, Smn1, Ccnl2, Dpysl2, Lpin1, Tmc8, Dlg3, Lrrc10b, Kcnj4, Srm, Rfx1, Rita1, Wars1, Kdm1b, Mtnd6, Dpm1, Snd1, Khdc4, Ube2d1,
Sptlc2, Zfx, Ndc80, Nbr1, Srd5a3, Tspyl3, Ing5, Mettl3, Zfand3, Ddost, Rnpc3, Polr1h, Slc29a1, Gtf3c4, Rnps1, Tmem205, Cdkn2d, Zfp963, Pbdc1, Nsd3, BC029722, Tgif2, Cic, Ube2t, Slc26a9,
Pim2, Mtch1, St7l, Wasf1, Rce1, Sir2l1, Nck2, Fhad1, Sertad2, Cd200, Sema4a, Lyrm1, Brd9, Hoxa10, Esrp1, Cebpd, Srpra, Tnfaip8, Dclre1a, Focad, Pimreg, Prr15l, Camkk1, Gipc1, Kank1,
Arid5a, Mau2, Mkrn1, Tex10, Ly6e, Lrp4, Rsu1, Rap2c, Ube2e2, Nxt1, Ferry3, Lman2l, Dcakd, Sdc1, L3hypdh, Eif1b, Lims2, Slc25a46, Micall1, Huwe1, Map3k12, Hrob, Spg21, Mageh1, Trappc8,
Rpl13, Rab33b, Hunk, Slc40a1, Parp4, Vps51, Cdnf, Ftsj3, Ap1s2, Lrrc57, Slc39a7, Zer1, Tspo, Rnf144b, Spef1l, Zbtb34, Slc25a11, Erlec1, Trim39, Tprn, Prmt5, Atp6v1f, Wnt1, Rbpms2, Pdpr,
Usp1, Arpin, Rwdd4a, Mbtps1, H2-T13, U2surp, Tfeb, Gch1, Aptx, Naa30, Slc22a5, Rwdd1, Slc2a8, Cabin1, Slain2, H2bc7, Kat6a, Rnf4, Rad21, Zfp57, Gpr146, Cyb5r4, Palld, Pogz, Dcp2,
Bcap29, Jph2, Piezo1, Atf5, Vps13d, Zc3h10, Six1, Thg1l, Lrpprc, Dap3, Hnrnpa0, Syt2, Lrp2, Tank, Ywhah, Madd, Nipsnap3b, Atxn7l1, Map9, Ube2g2, Crlf2, Mtif3, Mgme1, Ptpn1, Slc72a1,
Bmp8a, Mib1, Hmgb1, Usp48, Tlcd5, Ubr3, Rab6a, Inpp4a, Clip1, Npas2, Hspb9, Carmil3, Nat14, Trh, Smc6, Napg, A830031A19Rik, Ppp2r1a, Pou2af3, Ythdf2, Chp1, Ssu72, Ano6, Usp36, Akr7a5,
Wdfy1, Pias2, Fzd6, Vdr, Sos1, Lrrc75a, Wdr83, Arhgef38, Ribc1, Tln1, Chst7, Golph3, Pigu, Chrnb2, Arnt, Wbp1l, Lman1, Sntb1, Rabgap1l, Mettl13, Atp9a, Supt3, Kctd2, Tatdn2, Crnkl1,
Abtb1, Tnik, Mapk12, Slc27a2, Psmd2, Thra, Mrpl40, Rtkn, Chd7, Acvr1b, Clcn7, Frmd5, Tinagl1, Smg6, Eif2b5, Nemp1, Mllt1, 1500011B03Rik, Plpp6, Nudt2, Sike1, Baiap2, Rpsa, Brd1, Sp4,
Sec22c, Syngr2, Mad2l2, Clstn1, Enoph1, Cep57, Mfap1b, Alox5ap, Ppp1r11, Dtwd2, Aldh4a1, Spink10, Tmem210, Cpne2, Eno1, Abcd3, Acvr1c, Rbm33, Bdp1, Mlycd, Tor4a, Ube2i, Zfp944, Nat8f1, Eif4g1,
Atp2b1, Rnf6, Fras1, Drg1, Kcnd3, Spata13, Tm2d1, Pou4f1, Ccdc85c, Trappc2b, Cxadr, Alg1, Col9a2, Wdfy2, Aasdhppt, Itgb4, Rrp1b, Myo10, Dnpep, Cstf2t, Rpl36a, Vrk3, Frat1, Pnmt, Mrps35,
Zkscan17, Tiprl, St13, Pdia6, Zfp951, Zfp942, Ccnt1, Idh3b, Egr2, Ppp6r3, Gsta2, Crbn, Asf1b, Tusc3, Nudt16, Mta3, Gab1, Usp15, Cep41, Bicdl1, Ppp3ca, Pgm2l1, Nsa2, Ppp1r10, Trmt1,
Nme4, Schip1, Wdfy3, Rab8a, Vps26c, Tyw3, Txlna, Smc3, Rbfox3, Efcc1, Ralgapb, Shcbp1, Abhd11, Zfp664, Nme2, Rccd1, Otud5, Adgra1, Myo1c, Ier5, Thop1, Rab1b, Trip4, Tesk1, Fblim1,
Ppl, Tsnax, Nipsnap2, Cnot2, Tyw2, Actr2, Ctnnbl1, Rbpj, Tmem218, Dars2, Edc4, Zfp865, Ippk, Trappc2, Usb1, Ifit1, Zfp872, Fmn1, Rab4b, Gtf3c1, Glce, Tubgcp2, Errfi1, Stat3, Rbks,
Itga5, Emc1, Tspan4, Mob3c, Carinh, Pomk, Acox1, Cope, Nfkb1, Atp6v1a, Thumpd3, Miip, Mbd5, Me2, Gmds, Gng13, Bbs4, Nudt3, Dagla, Trabd, Epo, Rbbp9, Gm42791, Tulp4, Rasgef1a,
Zdhhc24, Stard8, Mroh2a, Snu13, Nudc, Eif2s3x, Lig4, Dcaf13, Uqcc1, Atp8b1, Fbxl3, Myo9b, Chst8, Actr5, Itfg2, Zbtb4, Trim45, Purg, Trim46, Rnaseh2a, Gmeb2, Grep1, Srrm3, Plaa, Phc2,
Rab11a, Ap5z1, Gucd1, Zfp687, Dixdc1, Gtse1, Abca4, Bzw2, Elof1, Nfkbib, Orc2, Idi1, Cbx7, Dnajc4, Eif3i, Igfals, Ube2s, Tbc1d13, Stxbp1, Wbp4, Socs2, Arl16, Spice1, Mmgt1, Fermt2,
Sphk1, Noazfp, Ehbp1l1, U2af2, Lpar2, Slc3a2, Ercc5, Plekhm1, Hace1, Slc43a1, Timcc, Auh, Mmp24, Kidins220, Poli, Ginm1, Zfp639, Cep164, Sar1a, Gm37988, Syce1, Bmpr2, Hnrnpa2b1, Zfp953, Wdr83os,
C730034F03Rik, Elac2, Tead2, Slc37a2, Zfp54, Mis12, Gpn3, Smarcal1, Aacs, Zfp58, Akip1, Zfp513, Timm10, Fam8a1, Tmem38a, Clint1, Zfp40, Inka1, Tnfaip2, Wdr90, Pabpc1, Cfl1, Dpy19l1, Foxo4, Fdft1,
Rnf167, Ost4, Zfp369, Haus3, Sephs2, Eloa, Cdk5rap2, Rhoj, Tpmt, Abca5, Mfn2, Sft2d1, Tent4a, Tent5b, Mical3, Atxn7l2, Atosa, Srpk1, Ro60, Ccdc66, Msrb1, Bloc1s5, Hddc2, Tmem18, Morn1,
Ppt2, Yy1, Xaf1, Ube2f, Cyb5d1, Appl2, Htr5a, Ppp1r1b, Ccl1, Rbpjl, Atosb, Tbccd1, Lgals8, Decr2, Pakap, Orai3, Brsk2, Mat2b, Rassf7, Cap2, Osbp2, Mfsd11, Mpnd, Fam107b, Gna15,
Dusp19, Lrrc41, Tanc2, Virma, Ap1m1, Gm20390, Atl3, Galr3, Pld2, Frmd4b, Adat1, Rfxank, Igf2, Ankle2, Rnf126, Prxl2b, Nat10, Rsph3b, Aspscr1, Ddx19a, Aip, Polr2k, Ube2v1, Thoc7, Inava,
Mlst8, Edem2, Loxl4, Tprg1l, Trappc11, Robo3, Hdac4, Trmt112, Alpk1, Laptm4a, Slc7a6, Gcc1, Efcab11, Snrpb, Hcfc2, Ccar2, Zfp324, Arg1, Cops2, Tmem79, Abce1, Rnf182, Ctu2, Rb1cc1, Psip1,
Gpat4, Ogfod1, Hsf4, Zranb1, Cct4, Edf1, Gnptab, Ttc13, Selenoo, Grid1, Denr, Lrfn4, Nol4l, Scrn3, Ldah, Usp42, Bspry, Fkbp5, Vps52, Dbndd1, Zfp786, Tpcn2, Map7d2, Wsb1, Armc9,
Tob2, Acaa2, Naxd, Cadm2, Gm43552, Tmem107, Ctdp1, Slx4, Nkiras1, Ppp1r3e, Tmem140, Ckap2l, Arhgap12, Slc25a53, Trmo, Suco, Degs1, Gm9949, Taf5l, Mtch2, Cep120, Pmpca, Srbd1, Letmd1, Zc3h3,
Slc43a2, Lmbrd2, Tmem116, Lipg, Gpr137, Rfx7, Snx1, Fbxl18, Banf1, Kremen1, Hp1bp3, Armc7, Tspo2, Il17f, Faim, Gtf3a, Eefsec, Cracr2b, Zfp266, Unc50, Mta2, Phykpl, Septin10, Ikbkb, Parp9,
Ndufaf1, Taf1c, Spag8, Nob1, Med24, Gpatch8, Lrrc36, Rpl18a, Fgf16, Fmnl3, Plxna3, Nmnat2, Qki, Ccser1, Zfp760, Rogdi, Prpf40b, Ate1, Rps18, Csnk2b, Nfxl1, Polr2a, Fig4, Rbm25, Znrd2,
Cbfa2t3, Serp1, Shroom2, Rnf146, Ccnf, Mtmr9, Kyat1, Atf2, Usp43, Sys1, Megf9, Setd5, Vcf2, Hectd2, Kctd18, Lipe, AY074887, S100pbp, Zfp1006, Tspan6, Col8a2, Prps1, Kmt2b, Mad2l1bp, Prima1,
Aasdh, Nprl3, Trp53rka, Hexa, Plaat3, Itga10, Podn, Zdhhc21, Stx18, Cenpp, Psmf1, Rbak, Sgsh, Ncbp2, Maco1, Acoxl, Cdc7, Galnt18, Stard7, Capn9, Eif2a, Slc35b4, Setx, Bicd2, Ccdc40,
Impa1, Snx29, Rps27l, Vim, Ap3s1, Atp13a1, Ddx27, Zfp11, Ajuba, Slc66a1, E130114P18Rik, Smim11, Slit1, Clcn6, Cggbp1, Vps45, Arhgap23, Zfp791, Mrps18c, Ppp2r5d, Znhit6, Mdm2, Rpl11, Tcta, Psat1,
Got1, Dtx1, Ephb3, Plekhh2, Nkrf, Pdss2, Gatad2a, Lyrm9, Bbc3, Pdss1, H2aj, Mtss1, Diaph1, Foxred2, Ppp1r12a, Sntg2, Rfx2, Ranbp17, Ndufb3, Mtmr10, Mgat4b, Dscc1, Clec16a, Rpe, Cops5,
Pdia4, Slc29a2, H2-K1, Dzip1l, Kalrn, Gnpda1, Pdzd8, Abcb8, Cavin1, Eml3, Ints7, Msh3, Ddx39b, Tubgcp4, Med26, Ric8a, Atp8a1, Med12l, Klf13, Hsf2, Ncor2, Mrpl38, Mxd1, Zdhhc14, Def6,
Srcin1, Osbpl10, Ring1, Rab37, Sspn, Polr3g, Mbd2, Hif3a, Tbck, Tars3, Col1a1, Snupn, Orc1, Scaf11, Ubc, Kdm1a, Prkra, Rbm45, Zfp217, Hinfp, Csgalnact2, Ocm, Tfpt, Arrdc1, Pou2f1,
Pno1, Ldlr, Il17a, Upf1, Vti1b, Ppp1r35, Atl2, Gm49486, Golga1, Rpl32, Cox5b-ps, Ercc1, Arl15, 4930408O17Rik, Atp7a, Ahdc1, Tpgs1, Ddias, Dctn5, Rin1, Rabggtb, Arhgap4, Mdga2, Zhx2, Gm20441,
Blm, Rnf152, Tmem198, Ehd1, Cnnm4, Rrn3, Tbc1d9b, Rab21, Paxip1, Zbtb26, Cdca7, Zfp612, Chmp4b, Dync2i1, Aggf1, Aars2, Ppp4r1, Secisbp2, Ocel1, Rps6ka3, Ppid, Igf2bp3, Ccdc85b, Glcci1, Tubgcp5,
Zfp672, Plek2, Sc5d, Pjvk, Papolb, Smarcb1, Pomgnt1, Mrpl49, Thrb, Drap1, Pdlim7, Tnpo1, Tmem39b, Tssc4, Itpk1, Riok2, Psmd11, Calm2, Klhl21, Snap47, Sgta, Pphln1, Pgap4, 6820408C15Rik, Eva1c,
Cdk4, Jkamp, Uqcc4, Nat9, Qpctl, Pkp2, Usp19, Catsper2, Helz, Pard6a, Cnot4, Csf1r, Plrg1, Slc25a47, Zfp148, Slc6a21, Kbtbd12, Ikzf2, Pank2, Odf2, AU040320, Mast3, 4933427D14Rik, Sfi1, Ndufaf2,
Zfp281, Tcp11l2, Cltc, Epm2aip1, Anapc15, Tbcd, Msh6, Plxnb1, Mapk8, Celsr2, Cops6, Gm10644, Frat2, Fam234a, Ccnyl1, Ado, Prdm10, Ganc, Btf3l4, Kcng4, Stat6, Rmnd5b, Acap3, Kif18a, Homez,
Sil1, Sec31b, LTO1, Rufy3, Nrbp1, Glul, Sdhd, Mob3a, Bcl2l13, Tmem223, Hgsnat, Letm1, Rbm12, Ark2c, Ca14, Trak2, Rpl27a, Cpd, Lclat1, Actr3, Tma16, Dnajc9, Aicda, Cc2d1b, Sort1,
Yipf6, Smpd1, Lag3, Pik3r3, Psenen, B930094E09Rik, Rps19, Plk5, Plag1, Rac3, St3gal3, Cdkn1a, Itih1, Dusp10, Hnrnpa1, Lamb2, Rasef, Mab21l4, Serp2, Cfap298, Dnal4, Arpc2, Nup50, Phlpp1, Tomm6,
Bpgm, Racgap1, Fam204a, Yme1l1, H1f4, Aif1l, Sertad3, Tmem50b, Stk35, Efcab7, Airim, Gabarapl2, Creg1, Nifk, Psmb6, Kcnn3, Atg16l2, Gm10722, Lpp, Ctsc, Xrn2, Cnih3, Dph6, H2ac23, Cfap77

Transcription factor: Etv5 (ets variant 5)
